developmental and epileptic encephalopathy 73
Rattus norvegicus, Alliance of Genome Resources disease annotations

A developmental and epileptic encephalopathy characterized by onset in the months of life of refractory seizures, profound developmental delay, failure to thrive, hypotonia, and are unable to walk, speak, or feed properly that has material basis in heterozygous mutation in the RNF13 gene on chromosome 3q25.1.

Identifier: DOID:0112209
Synonyms: DEE73; early infantile epileptic encephalopathy 73; EIEE73; RNF13-related condition
Parent terms: is a early infantile epileptic encephalopathy; is a autosomal dominant disease; is a developmental and epileptic encephalopathy
Evidence codes: IEA electronic annotation

Associated genes (1):
- Rnf13 (ring finger protein 13): implicated via orthology, IEA based on RNF13 (Hsa)
